thiosulfate-thioredoxin sulfurtransferase activity
Pseudomonas aeruginosa PAO1, Gene Ontology annotations

Catalysis of the reaction: thiosulfate + [thioredoxin]-dithiol = sulfite + 2 H+ + [thioredoxin]-disulfide + hydrogen sulfide.

Identifier: GO:0103041
Parent terms: is a sulfurtransferase activity
Aspect: molecular function
Evidence codes: IEA electronic annotation

Genes annotated directly (1):
- PA0589 (thiosulfate sulfurtransferase): enables, IEA
